Hnf4 (Hepatocyte nuclear factor 4)
Drosophila melanogaster, TransmiR v3, ChIP-seq

Level 1: binding at a predicted promoter (1):
dme-mir-10404
